ZNF215 (zinc finger protein 215)
Homo sapiens, ChEA3 tissue library, fibroblast

Content: genes co-expressed with the factor in samples of this tissue

Co-expressed genes (300):
TLR10, PNLIPP1, BEND2, QTRT2, GMEB1, CEP76, KCNN1, RASSF9, LYZ, GRM6, PYHIN1, RAB6C, PRR27, IQANK1, TMEM168, RP11-346C16.4, SLC44A4, ACTG1P23, FAM135A, PAXIP1, NCR1, PAICSP1, MILR1, PCDHB9, RP11-147I3.1,
CXCR2, ACTR3C, RP11-346I3.2, ZNF177, EID2B, ASB18, SYNJ2BP, C2orf92, IL2RG, GRM1, FAM197Y7, FAM197Y3, ACTA1, RPL26P19, CALN1, MEFV, CDH26, HCFC1R1, CCDC27, AC063976.7, AGO4, RP11-153I24.5, ZRANB3, HMGB1P39, BCAS1,
UBE2Q2P1, CXXC5, SPATA21, SYDE2, TNFSF14, FAM78B, BNIPL, MTND4P35, CNDP1, DISP2, AGBL4, TOMM7, SEPTIN7P9, AC079753.4, MTND2P12, ONECUT3, TFEB, CHEK1, PRELID2, MAB21L3, CCDC144CP, YWHAQP5, FOXH1, ACOXL, PDHX,
HRK, VSIG1, RP11-365F18.3, ZNF808, CCDC69, C5AR1, CCDC30, MIEF2, RP11-331G2.6, PUDP, PABPC1P11, ST20, CCL22, PTCHD1, SNX20, LRG1, L3MBTL1, NKX6-2, ABHD1, DHODH, BDNF, CYP4F11, ABCC6, ZBTB8B, RP11-52B19.10,
PPP5D1P, CYP17A1, MYOZ3, ATG9B, GID4, SH2D3A, SCN3B, AIRE, ADAP2, C6orf141, ZNF584, PCDHB13, FUT1, CTD-2179L22.1, ZGRF1, CTCFL, ABHD18, RPL30P15, DHRS7, MED31, IKZF3, DAPL1, SLC25A33, ATP5F1AP2, ZNF567,
MALSU1, KIR3DX1, ARFGEF3, RPS13P2, BTNL9, HAUS3, CARM1LP, GPR132, NR5A2, AMD1P4, RP11-58E21.1, CCDC122, NPHS1, HPSE, AC156455.2, DRC12, KCNH6, MAP2K7, SLC46A1, SLC9B1, SAG, LGSN, NMNAT1, DOC2A, POLR2J3,
PRMT8, CCDC88B, UVSSA, RP11-15G8.1, CMB9-22P13.1, HOATZ, FAM221A, IFITM2, GP2, ELF2, SPMIP8, SLAMF6, SLC13A5, CSMD3, CYP46A1, ZNF154, WNT9B, NCCRP1, TSC22D2, ZNF785, SPN, STKLD1, RASGRP4, EPHA10, ANKRD40,
RPS6KL1, RPAP2, SLC47A1, CROCCP3, CFAP418, CTD-3088G3.8, KIAA1958, CCDC38, RP11-486A14.1, MTCO3P21, LDB3, AS3MT, SPATA6L, A2ML1, ZBTB8A, SEC14L4, FN3K, LDHBP1, AC105339.1, SDR42E1, EXPH5, CCNI2, SNX29P2, IL10, CA5A,
RP11-12M9.4, RP11-244F12.1, RHOXF2B, CTD-2554C21.2, CDKL5, RP5-1068B5.1, GPR12, RP11-461G12.2, TBX6, ZNF764, RP11-124D2.7, RP11-231P20.2, PIAS1, CFAP299, SLC26A8, SYT17, SLC60A1, LSM7, OR7E39P, MGC2752, RNF214, SFMBT1, ZIK1P1, CSPP1, TMPRSS11BNL,
OR7E43P, NOS1, ZNF713, PLA2G2C, RHBDL2, ZNF788P, TINCR, FCRL2, SFT2D3, ZIM3, LRRD1, KICS2, CHRNB4, PDCD7, ZFP14, SPACA6, EBPL, AC019109.1, BDH1, XKR5, PFKFB1, KCTD19, SPC25, MORN3, TBC1D27P,
RNFT2, ACAD8, SLC52A1, CFAP97D1, DNAI4, ZNF595, MAPDA, RP11-548H18.2, CCDC163, ZNF2, PCDHB11, TMPRSS11B, BORCS8, GABPB2, IAPP, ZNF169, MT-CYB, DNAAF1, MYO18A, MFSD2B, POTEI, ZNF430, SKP1P1, RPS24P8, ZNF850,
LINC02210, GTF2IP11, ZNF724, TREH, CHMP4C, PMCHL1, IQCN, ZSCAN5A, LAIR1, SLC8B1, TMEM266, ANKRD30BP2, CLDN22, DRC8, CEP295, CEP41, POLN, NSUN5P2, ATP6V0D2, MCF2L2, FRRS1L, GPR82, TVP23C, SCAI, VAV1
